# RORC (RAR related orphan receptor C)

Organism: Homo sapiens
Source: ChEA3 tissue library, ovary
Content: genes co-expressed with the factor in samples of this tissue

Co-expressed genes (300):
PKLR, APOA5, LECT2, APOF, C6, HPD, HAO1, MTND4P20, SERPINA4, ARG1, C8A, F11, GLS2, TTR, KLKB1, GPLD1, F9, HJV, ADH1A, AGMAT, BHMT, EPHX2, RDH16, ADH1B, NR1I3,
HAAO, HSD17B6, CYP2C8, SULT2A1, ACSM2A, MASP1, HRG, KHK, ITIH1, PRODH2, C8B, G6PC1, SERPINA1, ACOX2, CYP4F2, TF, SLC22A1, SERPINC1, RBP4, PROC, SLC6A1, HPR, PON3, PZP, DBH,
CYP2A6, HPX, C9, NR1I2, ITIH4, ADH6, AGT, GC, APOA2, MOGAT2, APCS, NPC1L1, RBP5, F7, ADH1C, PAH, ASGR1, SERPINA6, AMBP, AZGP1, SARDH, TFR2, GPD1, VTN, LDHD,
ALDOB, GLYCTK, PON1, SORD, HGFAC, GCGR, UPB1, HNF4A, SERPINA7, TMPRSS6, UGT1A1, REEP6, UGT2B4, FGA, GBP7, ITIH3, SLC28A1, PGLYRP2, APOC1P1, SLC22A7, ABCC6, SLC10A1, ALDH1L1, CLEC4G, AGXT,
KNG1, DPYS, APOA1, FTCD, APOC1, CYP8B1, CD5L, CYP4A11, KRT17P8, ASGR2, CHDH, INHBC, ASPDH, OIT3, SLC27A5, CYP27A1, ANGPTL6, A1CF, ALDH4A1, SLC2A2, FGL1, AGXT2, MAT1A, HYAL1, SLC30A10,
CRYL1, GLYAT, CDO1, PROZ, SLC39A5, SLCO1B1, PCK1, HSD17B13, ADH4, ABAT, C3P1, MPPED1, SERPINA11, APOC4-APOC2, LBP, CCT8P1, F10, ABCG8, AL137860.1, SLC25A18, APOB, APOC3, C8G, SLC25A47, CYP2D6,
MASP2, CPN1, UROC1, APOH, STARD10, FMO3, HAMP, C4BPA, MAOA, F2, APOM, SERPINA3, AFM, HABP2, TAT, CREB3L3, CYP2C9, SLC38A3, SERTM2, IGFALS, DNASE1L3, PLG, ORM1, AHSG, AKR7A3,
AKR1C4, AKR1D1, ORM2, GPT, BHMT2, COLEC11, MLXIPL, CFHR5, SERPINF2, HMGCS2, C2orf72, BAAT, CPB2, UGT1A4, GSTA2, GDF2, ACADS, CPN2, TST, CYP3A4, FCN2, TTC36, TTC38, CYP2E1, LIPC,
MBL2, GNMT, FGG, SLC38A4, CYB5A, A1BG, CIDEB, FETUB, C5, RGN, HLF, SRD5A2, ABCG5, ARSL, TMEM176A, GCK, CHRNA4, PRG4, FABP1, OTC, CHST13, SLC13A5, GHR, CYP4A22, ANG,
ACSM5, ASPG, SMLR1, APOC2, SAA4, IYD, CFHR1, GJB1, INS-IGF2, EHHADH, ALB, PFKFB1, APOA4, AC114812.5, RP5-966M1.6, GLYATL1, KANK1, CFHR2, ACSM2B, TTPA, SLC16A13, ALDH2, ABCB4, DMGDH, FGB,
GCKR, ATP2B2, SMUG1P1, TMEM176B, CCND2P1, SLC25A20, SLC17A2, RP11-162P23.2, CYP1A2, GDF7, CFHR3, CYP7A1, FBP1, MIA2, MTTP, NR1H4, SEC14L4, PPARA, MARCO, TMEM82, ANGPTL3, RP11-445P17.6, ECHDC2, MST1L, MT1G,
NDRG2, SLCO2B1, CDHR5, HAGH, C4B, PIPOX, F13B, RP1-209B9.2, ACAA1, ENPEP, CFHR4, GREM2, GNAT1, DHODH, LCAT, HPN, SHBG, C4A, TKFC, LRRC3, AMDHD1, MTARC2, ABCB11, F12, SDS
